Organism: Homo sapiens
Source: Harmonizome dataset Pathway Commons Protein-Protein Interactions
Set type: interacting protein
Association: protein-protein associations from low-throughput or high-throughput protein-protein interaction data
Measurement: association by data aggregation

Genes (1280):
SEC61A1, PRMT1, POLR1G, AHCY, AP3B1, RPL3, IPO5, ZFR, DDX56, NUDC, KHDRBS1, SIK3, TOP1, KPNA2, HSPA1B, MAP2K7, POLR2C, TMPO, LYAR, LARS1, RACK1, NCOA5, EPB41L1, PIM1, PRDX3,
SNRPD2, UBA52, SYNE2, SRSF3, PABPC4, IK, RUNX1, RCN1, TUBB2A, EMG1, EIF3A, PRPF19, COXFA4, U2AF2, SHMT1, TRUB2, HADHB, RPS4X, THOC2, RPL6, KLHL12, PRKAR2A, DNM1L, YAE1, MAP1LC3A,
RPL26, EHD1, IKZF1, MRPS14, ATAD3B, NUP205, RPL30, PDIA6, MCM3, TNK2, HDLBP, ATG4B, RPL27, RPS8, DHX9, SYNCRIP, FGFBP1, YWHAG, HNRNPA3, FLG2, DAZAP1, PRPF38B, ADNP, RPLP0, KIFBP,
ARF5, CAPZA1, RPSA, HADHA, HBS1L, RTRAF, SART3, SRSF11, PDLIM7, CHEK1, RBM39, PHB2, RBM42, EIF3G, KCNH2, VASP, EIF3H, GTPBP10, BTAF1, PNN, LRWD1, BAZ1A, TTC27, FAM120A, UBE2L3,
NOP56, HSPA7, PRKAB2, HNRNPH1, SRSF7, UTP18, RASSF1, SRSF10, DNAJB11, RPS6KA6, EXOSC2, CCT2, NCAPH, SRP19, IQSEC1, RPL21, API5, MYO15B, GSPT1, DIMT1, RACGAP1, LRPPRC, HSP90AA1, MRPS17, CARM1,
DDX20, RPL31, RBMX, CNP, DCTN1, ORC3, SMARCA2, MAP1A, VCP, S100A9, ULK3, CLINT1, KPNA1, HNRNPH3, XRN2, ARID1A, THOC1, PSMD11, HDAC11, PFKM, DNAJB2, RPLP2, GFAP, BUB1, RCBTB1,
RBM17, TSR1, NSMAF, CSNK2A2, SRSF2, CTCF, EXOSC10, MRM1, GTF3C3, PRKDC, MAPK14, PUM3, XPO1, CHD4, DDX21, AURKA, ZFP91, RUVBL2, NIPBL, UTP14A, ENAH, ACTBL2, DNM2, GEMIN2, AIMP2,
UBE2M, NOC3L, CDC16, MET, BRIX1, CYP2C8, SRSF9, THRAP3, EXOC3, ETV6, MRE11, TSG101, TRIM41, BABAM1, MBD3, SAFB, NSUN2, COPG1, PAK1IP1, ABCF3, HEBP1, DPY30, EPS8L2, MOGS, UBD,
NR2F2, PSMC3, SLC16A1, BEND5, SACK1H, KRT18, HARS2, MARK4, RFC3, G3BP1, MICU2, MTDH, PSMC1, RCC2, BUD31, MED4, FBL, CDK3, TRAP1, DDX39A, FUS, CSTA, PARVA, H1-1, CCT3,
RBM45, FAR1, RNPS1, CAVIN1, MRPS15, KRT7, FUBP1, TUBB1, SDHA, KARS1, MAPK8, ILK, EIF3E, PHGDH, NCOR1, ATG7, NUP37, SNRPB, ATG3, ALDH1B1, NSF, RPS3A, DDX28, AGRN, MTAP,
GLO1, CEBPZ, SLC25A6, IQGAP2, KRT27, GMPS, HIRA, NIPSNAP1, RFC5, CAMKK2, RBM4, C18orf32, BAZ1B, GGH, CPSF3, PML, IQGAP1, UTP3, IQCB1, MRPS9, PKP3, ZNF638, RBM22, KRT78, SLC25A13,
PHB1, TUBGCP3, CUL9, EIF4A3, EED, NFKB1, MARK3, TOX4, CSNK2A1, SUPV3L1, ELAVL1, TAF12, SMARCA5, NARS1, CCDC86, COPS3, RBM12B, EIF3F, SRPX, POGZ, RUVBL1, CAPRIN1, UBE2N, NIPSNAP2, MTA2,
CUL3, KRT14, PFN1, HNRNPM, NCOR2, KRT71, WDR33, LAS1L, SLC25A10, UTRN, RPL18A, CAPZB, PSMA2, NOC2L, HNRNPU, TMEM160, TRUB1, RBBP7, TWF1, DHX36, CFL1, TARDBP, KLB, PSMD3, RPS11,
GAPDH, DDX46, MYO1B, ATP5F1C, ASPH, MCCC2, DLAT, RNF2, KEAP1, PKN2, HNRNPF, PWP1, JUP, AGO1, TP53BP1, CDK1, PRKCA, PTBP1, CIRBP, RPS5, EBNA1BP2, KRT75, CLPB, RIF1, TUBA3E,
RPS28, RCN2, TAF15, DYNC1LI1, TRIP12, POLR1C, SUMO2, H1-10, EXOSC5, RPS3, RRBP1, H1-5, GSK3B, IPO9, NR2C2, HNRNPK, ACTR2, PARP4, AKAP8L, TIMM50, PFKP, MORF4L1, TBL2, SEPTIN9, AGO3,
PAICS, SSR4, TRIM28, EFTUD2, TBL1XR1, RALY, FOXK2, ATG2B, CLTC, RPL15, NUP85, MRPL18, TNPO1, MDH2, USP48, H3C2, AMPD1, SYNE1, YBX1, AAK1, MAP7D1, RBM12B-AS1, KHSRP, PABPC3, OBI1,
PPAN, VIM, NUP133, CAT, EPRS1, ARCN1, KRT6A, SQSTM1, TNIK, RPLP1, PRKAA1, HNRNPA1, ZC3H4, SGPL1, CCT5, DDX54, DDX39B, WDR74, SF3A3, U2SURP, VPS33B, DDX6, PAXBP1, GEMIN5, TRMT112,
STAG1, INTS13, SF3B2, GSTP1, RPS6KA4, RPL27A, SLC3A2, POLR2E, PPIA, EIF2S2, KRT15, DDR1, CLP1, SNRPC, SNRPE, UFL1, RPS26, DNAJA1, FXR1, HSD17B12, DNAJA3, EXOC5, RPS13, MAP2K2, NACC1,
KRT9, TTN, CCT4, BYSL, SLC25A42, MSH6, COPA, EIF5A2, EXOSC6, CHTOP, STK10, TRA2B, FYTTD1, RPS20, STK33, PPP2R1B, PPA1, CAVIN3, EIF3I, PCBP2, HSPH1, USP10, TCP1, HNRNPAB, PEF1,
MAP3K11, SNRNP200, EXOC7, SEC23B, RING1, RPS19, ACTB, HERC2, MVP, SEC24C, SEC24B, NOP53, PRDX6, UTP6, WDR77, OLA1, LARP1, TJP1, FER, MLF2, ZC3HAV1, FIP1L1, DDX19A, DIDO1, SLTM,
TFB2M, DDRGK1, CSTF3, PAK4, RPN1, IRS4, RPL26L1, KRT24, PBRM1, NIP7, PKN1, SON, CHD8, MARK1, CSE1L, RPS24, MAIP1, SSBP1, PTCD1, PABPC1, AHSA1, AHNAK, GOLGA2, TUBB3, PLEC,
MRPL40, MAGED2, DOCK2, KRT77, HSPA9, ATP5F1A, KRT6B, DDX41, DDX5, IGF2BP3, KRT76, GCN1, SLC27A2, ERLIN2, SNRPA1, INTS12, RPL23, CPT1A, FXR2, RPS23, BLM, KMT2D, SMC4, BMS1, RPL35,
PLRG1, PDHB, GSDME, WIZ, ATM, MRPS5, KRT73, RPS6KA1, RPL37A, YLPM1, SAFB2, ENO2, DDX27, CPSF4, MRPL16, SF3A1, MRPL15, NPM1, YTHDC2, RPS18, NOM1, MARS1, MLH1, MRPS18B, PSMD12,
PCMT1, FAM91A1, SEC31B, UPF2, PES1, EPPK1, BAG4, GTF3C1, LRRC47, TUBG1, PLOD1, NOP58, U2AF1, GABARAPL2, PRPF8, TECR, TRIM21, DNAJC13, IKBKE, TRMT61A, DDX17, CTTN, IARS1, RBM15B, PUM2,
PELP1, KIF2C, MSH2, ZMYM2, SMARCC2, NFIA, NUDT1, PPP1CA, SMARCD1, SNW1, HNRNPR, ANLN, ACOX1, YBX3, ZCCHC3, NONO, XRCC6, DHX8, CDKN2AIP, RPS7, ZNF207, NQO2, LRRC40, BMI1, AFG2B,
KRR1, DGAT2L7P, ARAP1, MIF, METTL13, HRNR, PKM, COPS5, WRNIP1, PRPF4, SERPINB12, CSTB, COL8A1, PHIP, LDLRAP1, MOV10, CCT6A, PLCD3, IDS, DNAJB6, NOLC1, HEATR1, AQR, MTHFD1, PRKAA2,
BCAS2, SPTAN1, GULP1, DDX1, RPS6KA3, NUMA1, NBN, MAD1L1, MATR3, MRPS12, ANXA2, INTS1, SSB, GSK3A, SEPTIN7, SRP72, ALB, LUC7L2, RPL22, STRBP, HDAC2, HSP90AB1, THOC6, HDAC6, RPL10,
HEXIM1, SNRNP70, ABCF1, ATAD3A, AURKB, BCLAF1, PRPF3, KDM1A, SYMPK, AKAP8, RPS27, CPAP, RRP1, PARVB, ATRX, NCAPD2, RFC4, EIF2S1, SRPRB, MRPS11, CDC73, MRPL12, BUB1B, KYAT3, STK4,
SMARCB1, HP1BP3, POLRMT, IGF2BP1, MLKL, TUBA4A, RRP12, SLC25A3, NOC4L, AP2A1, COPB1, UQCRC2, UPF1, KRT19, UTP23, SUB1, PRDX1, RPTN, MRPS27, RARS1, MORF4L2, SYK, MYBBP1A, CDC23, PPP6R1,
PDXK, TUBGCP2, HSP90B1, SAMHD1, TANK, EGFR, ARHGEF1, PSMC2, UBC, PPP1R10, CDC5L, DEPDC7, SMARCE1, AIMP1, SRP54, CLTCL1, HNRNPL, RAD21, ETV5, NUP210, RBM10, RPL11, MAP4, SCYL2, MCF2L,
MRPS35, MAP1LC3B, EEF1A1, CKAP4, MPHOSPH10, HIP1R, ERH, PRPF39, DLST, EIF2S3, IPO7, XAB2, MARK2, RPL38, GTF3C5, EIF5A, DIAPH1, CAMK2D, TGM3, NSUN5, PLOD3, CTPS1, MRPS23, ESYT2, FEN1,
SLC25A5, SRP9, PUF60, NUDT21, HSPA6, MRPL24, HSPA5, UCHL5, GTPBP4, CALU, RPL8, PPP6R3, H1-2, ACTL6A, KIF21A, NUP153, SNRPD3, EIF4G2, SET, MAGT1, SMARCA4, SRRM2, SRSF4, MAT2A, COPS6,
AGPS, NUF2, SF3B4, MDN1, RBM19, RBM34, PSMD13, EIF3C, FLNB, KTN1, TEX10, PRPF40A, PRMT5, ENO1, RBM15, DYNC1H1, PSMA7, GOLGB1, PDCD6, HJURP, OAT, RBM3, RCOR1, HACD3, PRKAG1,
MCM5, MYCBP2, DDX50, H2BC21, PIK3R4, PDCD6IP, NUCLEOLIN, TTK, CHD1L, YWHAZ, ALYREF, SEH1L, MDM2, RPL36, MYH9, PRKCD, RBBP5, SRSF6, GANAB, HSPD1, GATAD2B, SMC3, GTF2I, HSPB1, AGO2,
CDK9, ESYT1, PDPK1, LARP7, ATR, PTCD3, RPS14, DLD, HLTF, PRPF6, CCNT1, RFC2, APOBEC3B, CDC27, OXSR1, DNTTIP2, UTP4, TAOK1, ATP1A1, GEMIN4, CHD7, ACTA2, PSMA6, MRPL47, ETF1,
RPS25, HNRNPA2B1, DDX3X, MTHFD1L, TUBB4B, DENND3, GPRC5A, PRKAB1, CTNNA1, SRP68, KPNB1, DDX42, TIAL1, MED1, ATP2A3, SNRPG, SRP14, GABARAP, FOXK1, ILF2, GTF3C2, KRT2, NOP9, PNPLA6, DMAP1,
PNO1, MAP1S, VRK1, LAMA5, EWSR1, CCNB1, EIF5B, CSK, EIF4A1, YBX2, GATAD2A, PRDX2, PPP2R1A, RPL13A, HNRNPUL1, TUBA3C, RPL17, CUL1, ATP5F1D, RBM26, CPSF7, NOP14, RIOK1, RTCB, DYNC1LI2,
DDX18, DNAJA2, AZI2, TTF2, TRA2A, RPL4, SUMO3, POLE, TNK1, KIF27, PSMC5, TRMT6, COPB2, XRCC5, DYNC1I2, EXOC2, SHROOM3, GNL3, TFIP11, SDAD1, TIA1, TUBB, DDOST, NEK1, NAP1L1,
DNAJC7, RB1, CKB, DNAJC9, CDK12, SMC1A, RAD50, WDR48, RPS9, MRPS16, WDR5, RPL5, EEF1B2, PSMD1, ACIN1, DLX4, ATG4A, G3BP2, FMR1, HNRNPA0, DPF2, MRPS34, HNRNPD, RCOR2, SETX,
NOP16, NOP2, NFIC, HPSE, HSPA8, HSPA1L, RPS29, DICER1, NR2F6, GNL2, RPS15A, TUBA1B, MAP1B, ATP5PD, POLR2A, GRB2, SEPTIN2, ARHGEF2, NCAPG, ROCK2, SPR, MRPS22, SMARCC1, LMNA, WAPL,
DNAJC10, KIF11, KRT17, MMP2, NCAPD3, DST, KRT16, FLG, RPS6, IGF2BP2, DCD, MRPS7, EHD4, EEF1A2, RPL12, PAXIP1, RANBP2, BZW2, FASN, UBL4A, DOCK7, SF3B3, RPL14, GNA14, CCT7,
DAP3, UBA5, DIAPH3, KRT13, CAD, RSL1D1, SERBP1, EEA1, NME1, PCF11, HNRNPCL1, AFG2A, NAT10, GCFC2, ITGB4, EEFSEC, ILF3, CCT8, SFPQ, MRPL41, ACTN4, PSMD2, HSPA12A, EEF2, KRT5,
CORO1C, RBM28, TNRC6B, RAD18, KRT10, SNRPB2, SUGT1, ANAPC1, RPL35A, NDC80, GART, LTV1, ARF4, EEF1G, CPNE3, RPL19, CHD3, HNRNPDL, GPATCH4, PHF5A, PICALM, KRT8, NUP93, DRG1, CAND1,
DKC1, RPL7, MRPS31, HHIP, UBE2Q1, PABPN1, HNRNPH2, RPL13, UBR5, INTS3, CKAP5, FLNC, ZNF787, ATP5F1B, RPS10, EXOC1, YARS2, PRKAG2, PURA, SEC23A, SRRT, F8, HELLS, RPL7A, PRKCI,
APBB1IP, BCL7C, SREK1, AKAP1, SART1, WDR18, RBMXL2, BRD8, SUZ12, EIF3B, ACOT8, RPL32, NIBAN2, TAF9, POFUT2, SNU13, SLIRP, SF3B1, SMN2, MELK, SNRNP40, FBXL13, PSMB5, KCTD12, SEC16A,
RPS15, TRIP13, RPS6KB2, PUS1, ALDH3A2, XPNPEP3, SNUPN, EXOC4, TUBA1C, ESF1, MRPL43, USP39, GTF3C4, MTREX, SMARCAD1, SHOC2, PAK1, CAPG, WDR36, DYNLL1, GRWD1, SMC2, HTATSF1, KIF4A, RPN2,
NDUFA10, CNOT1, STK3, BMP2K, COPG2, ANXA7, RBBP6, SIK2, TARS2, RPL23A, HSPA4, NELFCD, BZW1, SND1, KRT80, ARG1, CLPX, PLK1, NUP214, POLR2B, DOK1, YY1, DSC1, PDCD11, DOCK1,
QARS, HSD17B10, RPS17, SMCHD1, GPI, NOA1, ORC2, SRRM1, TUFM, MRPS26, SNRPD1, GAK, DARS1, RPL18, BAG2, RPL29, HSD17B4, KTI12, HSP90AB2P, CPSF2, ACTR1A, PCNA, SRSF5, TPR, CIZ1,
NUP88, HDAC1, TXN, CDC42, RBM14, HNRNPUL2, CAMK2G, TBK1, SPTBN1, LGALS3BP, RPL28, POP1, DHX30, SRSF1, HUWE1, AP1B1, SURF4, UNC45A, AIFM1, FHOD1, BCAP31, ARFGEF2, HNRNPC, DCTN2, CPSF6,
POLD1, DDX23, RASSF5, CPSF1, TLN1, PSMC4, TSLIG3B, DHCR24, PSMC6, CHERP, NAA38, DDX19B, APOB, DSG1, DDX47, SOX15, NUP98, FERMT1, DCUN1D1, TFG, BDH1, FANCI, EIF3L, MRPS28, C1QBP,
SLC1A3, CALCOCO2, H4C6, GMDS, LRRC59, PPP1CC, ATAD2, POLR1A, IMMT, LARP4, FYCO1, RPS16, DSP, ZCCHC8, RPL24, LIMS1, RAE1, XPO6, KRT1, MAP2K3, HSPA4L, NELFB, RPS12, DHX15, RANGAP1,
RPS2, EEF1D, BUB3, NUP155, RPL10A

Gene list: ZNF326
zinc finger protein 326.  (NCBI Entrez Gene Database, 284695)
Link: http://www.ncbi.nlm.nih.gov/gene/284695
